# RP11-467L20.7

Organism: Homo sapiens
Source: miEAA, NPInter mature

microRNAs (1):
- hsa-miR-106a-3p
